miRNA-mediated gene silencing by inhibition of translation (GO:0035278)
Mus musculus, miEAA, GO Annotations mature

microRNAs (15):
mmu-miR-223-3p mmu-miR-125a-5p mmu-miR-24-3p mmu-miR-133b-3p mmu-miR-29c-3p mmu-miR-350-3p mmu-miR-499-5p mmu-miR-17-3p mmu-miR-155-5p mmu-miR-29b-3p mmu-miR-17-5p mmu-miR-208a-3p mmu-miR-16-5p mmu-miR-1a-3p mmu-miR-21a-5p
